# PRKG2 human kinase ARCHS4 coexpression

Organism: Homo sapiens
Source: Enrichr library ARCHS4 Kinases Coexp
Set type: genes whose expression correlates most with the named gene across public RNA-seq samples
Resource: http://amp.pharm.mssm.edu/archs4

Genes (299):
RPL7P36 RP11-69L16.5 PRKACB SLC7A9 FBXL8 CD244 RPL9P8 SLC5A1 GUCY1B1 MUC17 SPINK2 THOC6 ABHD17AP6 HTR1F MTTP XPNPEP2 TP53INP1 ERG GBA3 ZMYM6 TMIGD1 HSD17B11 LYL1 RP11-420K14.3 TFEC
RPL7P4 RP11-364L4.1 DDX11L16 OR2A9P RP11-392P7.1 ZNF773 EEF1A1P14 ZNF662 RPSAP12 GAPT ZFAND1 RBP2 ACE2 ZNF667 MEIS1 BCKDHA SGK3 LUZP6 TCEANC AC079250.1 IGFL4 RPSAP46 KIAA1586 SPHAR ARHGDIB
RPL5P12 FGD5P1 NMI SVOPL MRPL16 RP11-676M6.1 MEP1B MEP1A TM4SF20 GNAI1 NPR3 UFSP1 RPSAP9 RP11-778D9.4 BST1 LRRC75A ANXA13 RPS2P46 ANKS4B FGF16 RP1-249H1.3 RPL7P47 RPL3P7 C3orf80 ISOC2
ACOT11 SPDYE3 ACSL5 RPL7P33 BNIP3P41 SLC9B1 CLK3P2 AC010733.5 LETMD1 CYBRD1 PPHLN1 BCAT2 FAM30B GOLPH3L CHP2 RPS3AP47 GJD2 OR8B7P B4GALT6 GIPC2 EEF1A1P9 ATP8B4 CTC-435M10.3 EIF4EP5 ST8SIA6
PM20D2 APOBEC1 RP11-129B9.2 SYPL1 CLCA1 METTL24 CTC-451P13.1 CD74 RPS3AP49 TMEM220 RPL7P1 MTND1P3 DYTN ASH2L DPY19L2 SSX6P NPM1P50 ASF1A FTOP1 SIMC1 FAM30C HAUS3 TMEM236 MT-CYB HOXA9
ENPP7 CLRN3 HHEX MSRB3 SLC8A3 SYTL4 RAP1B SLC35A3 FAM117A RP11-118H4.1 RUNX1 PTGER2 CTD-3035D6.1 CYP4F35P MCCC1 PREX2 CPO GCSAML DIPK1B SSBP2 HLA-DRB4 BNIP3P40 PHB1P18 MYO1A PNRC2
SMCO2 CDK4P1 EPGN MALRD1 JRKL GUCY1A1 MCMDC2 TRGV7 CAT RNF138 CD34 PPP2R5A HTR6 URAD RP11-599B13.6 FABP6 TRIM49 CA13 SLC22A16 ELMO1 RPL3P2 EEF1A1P13 GAPDHP59 ITGA9 RPL3P6
SMIM24 LRRC66 CTD-2521M24.13 RPS3AP5 SLC5A12 RPL5 ALKBH3 ABO RP11-339B21.8 STXBP3 FDPSP7 KCTD18 PSMA8 CLNS1AP1 GUCY2C ACADM RPL7P2 EEF1A1P22 ZNHIT2 SI ADAM28 RP11-798K23.5 TAF7 RNF7P1 ORAI3
RPS3AP26 RP11-624L12.1 SLC39A3 FAUP1 PPIP5K2 CYSLTR2 SLC10A2 RP11-613M5.2 FABP2 CYTL1 SLC40A1 KRTAP12-2 RP11-420K14.6 TESPA1 MYB SLC2A5 RP11-190G13.4 CD164 GBA1LP IL12RB2 UGT2A3 EIF3E ZNF181 ENPEP RP11-432N13.2
NRIP1 CERKL SETDB2 GYG2P1 PLS1 ANGPT1 RPS3A OR2AK2 SLC6A19 NFE2 RPL7P44 HTR3C CEP70 HNRNPA3P13 PBX3 RPS3AP25 MYCT1 RP11-480N24.4 FOXP2 RAVER2 RPS3AP39 RP11-771F20.1 TRAPPC6A CHRFAM7A RPS2P28
BMI1 HNRNPA1L3 CARD8 LRRC19 TCEAL1 RP11-420K14.2 HNF4G SLC60A2P1 SLC5A5 MRPS31 RPL7AP66 CLRN1 RP11-299J3.6 RPL7P6 ACSM3 CEP68 CHPT1 RPS3AP46 SERPINB1 ZRANB2 ARHGAP15 CDHR2 EEF1GP3 RPS3AP33 LRRC70
RPS2P7 CNOT6L AC010468.1 SULT1B1 ADGRG7 FTLP5 GSTO2 CBX5P1 CDK6 HNRNPH2 TRPC2 TESMIN SLC15A1 AL592183.1 FPGT-TNNI3K BIVM CTC-479C5.6 KAT2B CCDC169 RPS2P4 MEI4 CTB-54O9.9 ZFP36L2 RP11-85G20.1
